Organism: Schizosaccharomyces pombe
Source: PomBase single-locus phenotype annotations

Genes whose perturbation gives this phenotype (6):
- pmp1: pmp1-C158S (amino_acid_mutation, Western blot assay) PMID:9427748
- pyp2: pyp2-CD (partial_amino_acid_deletion, Not assayed or wild type, Enzyme assay data) PMID:7937842; pyp2-C630S (amino_acid_mutation, Not assayed or wild type, Enzyme assay data) PMID:7937842; pyp2-C630S (amino_acid_mutation, Not assayed or wild type, Enzyme assay data) PMID:8256510; 1 more
- clp1: clp1-C286S (amino_acid_mutation, Not assayed or wild type, Enzyme assay data) PMID:18378776
- stp1: stp1-C11S (amino_acid_mutation, Not assayed or wild type, Enzyme assay data) PMID:7498507
- cdc25: cdc25-C480S (amino_acid_mutation, Not assayed or wild type, Enzyme assay data) PMID:1756737
- pyp1: pyp1-C470S (amino_acid_mutation, Not assayed or wild type, Enzyme assay data) PMID:7937842; pyp1-C470S (amino_acid_mutation, Not assayed or wild type, Enzyme assay data) PMID:8256510; pyp1-CD (partial_amino_acid_deletion, Not assayed or wild type, Enzyme assay data) PMID:7937842

Phenotype: abolished protein phosphatase activity
A molecular function phenotype in which a protein phosphatase activity is absent.
Identifier: FYPO:0001962
Synonyms: protein phosphatase activity abolished
Parent terms: is a abnormal protein phosphatase activity
